Neuralgic amyotrophy
Homo sapiens, Orphanet rare diseases and associated genes

A rare disorder of the peripheral nervous system characterized by the sudden onset of extreme pain in the upper extremity followed by rapid multifocal motor weakness and atrophy and a slow recovery in months to years. NA includes both an idiopathic (INA, also known as Parsonage-Turner syndrome) and hereditary (HNA) form.

Identifier: ORPHA:2901
Parent terms: is a Acquired peripheral neuropathy

Associated genes (1):
- SEPTIN9 (septin 9): major susceptibility factor
